antioxidation
Homo sapiens, Harmonizome dataset GeneRIF Biological Term Annotations

Set type: biological term
Association: gene-biological term associations from literature-supported statements describing functions of genes
Measurement: association by literature curation

Genes (10):
ANXA1, CCN2, CHRNA3, EEF2, GPX1, IL33, KL, TALDO1P1, TGFB1, VKORC1L1
